Organism: Candida dubliniensis CD36
Source: Gene Ontology annotations
Aspect: cellular component
Evidence codes: IEA electronic annotation

Genes annotated directly (2):
- CD36_17600 (uncharacterized protein): part of, IEA
- TRY2 (Try2p): part of, IEA

GO term: U2-type prespliceosome
A spliceosomal complex that is formed by association of the 5' splice site with the U1 snRNP, while the branch point sequence is recognized by the U2 snRNP. The prespliceosome includes many proteins in addition to those found in the U1 and U2 snRNPs. Commitment to a given pair of 5' and 3' splice sites occurs at the time of prespliceosome formation.
Identifier: GO:0071004
Synonyms: major prespliceosome
Parent terms: is a U2-type spliceosomal complex; is a prespliceosome
